# regulation of dendritic spine development (GO:0060998)

Organism: Mus musculus
Source: miEAA, GO Annotations indirect mature

microRNAs (41):
mmu-miR-327 mmu-miR-24-3p mmu-miR-17-5p mmu-miR-26a-5p mmu-let-7b-5p mmu-miR-129-5p mmu-miR-1964-5p mmu-miR-337-3p mmu-miR-466i-5p mmu-miR-5114 mmu-miR-1192 mmu-miR-882 mmu-miR-18b-5p mmu-miR-93-5p mmu-miR-126a-5p mmu-miR-340-5p mmu-miR-20b-5p mmu-miR-694 mmu-miR-106b-5p mmu-miR-18a-5p mmu-miR-3473a mmu-miR-9-5p mmu-miR-495-3p mmu-miR-7b-5p mmu-miR-324-3p
mmu-miR-466k mmu-miR-106a-5p mmu-miR-181a-5p mmu-miR-3059-5p mmu-miR-136-5p mmu-miR-20a-5p mmu-miR-5101 mmu-miR-190a-5p mmu-miR-15a-5p mmu-miR-466d-5p mmu-miR-185-5p mmu-miR-27b-3p mmu-miR-466l-5p mmu-miR-223-3p mmu-miR-425-5p mmu-miR-653-5p
